Relations of Homo sapiens MACROD1 in curated interaction databases, through Pathway Commons

MACROD1 interacts with AGR2 (BioGRID) [PMID 30575818]; ATPAF1 (BioGRID) [PMID 33961781]; BAG3 (BioGRID) [PMID 23824909]; BPHL (BioGRID) [PMID 31536960]; CETN2 (IntAct/BioGRID) [PMID 28514442, 33961781]; CSTF3 (BioGRID) [PMID 25735744]; CUL4A (BioGRID) [PMID 32235678]; DDX21 (BioGRID) [PMID 25735744]; DHX9 (BioGRID) [PMID 25735744]; DLD (IntAct/BioGRID) [PMID 29128334]; EIF2AK2 (BioGRID) [PMID 25735744]; EPB41 (HPRD) [PMID 16368544]; EPHA2 (BioGRID) [PMID 33961781]; ERC1 (BioGRID) [PMID 25735744]; ESR1 (IntAct) [PMID 17914104, 20035625]; EXOC3 (IntAct/BioGRID) [PMID 28514442, 33961781]; FAHD1 (BioGRID) [PMID 33961781]; H2AX (IntAct/BioGRID) [PMID 28514442, 33961781]; H3-7 (IntAct/BioGRID) [PMID 28514442, 33961781]; HBA1 (IntAct/BioGRID) [PMID 28514442, 33961781]; HBA2 (IntAct/BioGRID) [PMID 28514442, 33961781]; HBE1 (IntAct/BioGRID) [PMID 28514442]; HNRNPH1 (BioGRID) [PMID 26760575]; HNRNPL (BioGRID) [PMID 28611215]; HNRNPU (BioGRID) [PMID 25735744].
MACROD1 interacts with HSPA8 (BioGRID) [PMID 32687490]; HTATIP2 (BioGRID) [PMID 33961781]; IKBKB (BioGRID) [PMID 25735744]; IKBKG (BioGRID) [PMID 25735744]; KPNA1 (IntAct/BioGRID) [PMID 32296183]; KRT18 (IntAct) [PMID 20035625]; KRT31 (BioGRID) [PMID 33961781]; LIG3 (IntAct/BioGRID) [PMID 28514442]; LRRC15 (BioGRID) [PMID 33961781]; LRRK2 (IntAct) [PMID 31046837]; MAP2K2 (BioGRID) [PMID 35831314]; MTHFD2 (BioGRID) [PMID 33961781]; PARP1 (IntAct/BioGRID) [PMID 25735744, 28514442, 33961781]; PARP2 (IntAct/BioGRID) [PMID 28514442, 33961781]; PPP2R1A (BioGRID) [PMID 25735744]; PRKN (BioGRID) [PMID 35509820]; PTBP2 (BioGRID) [PMID 35831314]; PTP4A1 (BioGRID) [PMID 27432908]; PTPN6 (BioGRID) [PMID 27432908]; PTPN7 (BioGRID) [PMID 27432908]; RELA (IntAct/BioGRID) [PMID 21483817]; RIGI (BioGRID) [PMID 32513696]; RPA1 (IntAct/BioGRID) [PMID 28514442]; SSRP1 (IntAct/BioGRID) [PMID 28514442, 33961781]; SUPT16H (IntAct/BioGRID) [PMID 28514442, 33961781].
MACROD1 interacts with TRIM67 (BioGRID) [PMID 36215168]; UQCRFS1 (BioGRID) [PMID 33961781]; UXT (IntAct/BioGRID) [PMID 21483817]; VCAM1 (IntAct) [PMID 22623428]; XPC (IntAct/BioGRID) [PMID 28514442, 33961781]; XRCC5 (BioGRID) [PMID 25735744]; XRCC6 (BioGRID) [PMID 25735744]; YBX1 (BioGRID) [PMID 25735744]; ZRANB1 (BioGRID) [PMID 35944360].